Organism: Homo sapiens
Source: ChEA3, Enrichr query co-occurrence library
Content: the 300 genes that most often appear with the factor in gene lists submitted for enrichment analysis

Co-occurring genes (299):
ZNF93, ZNF43, ZNF681, AURKB, ZNF100, NCOA3, ZNF493, ZNF107, ZNF738, ZNF91, LRIG1, ZNF253, EGR1, ZNF675, ZNF626, DLGAP5, ZNF486, ZNF92, ZNF714, ZNF254, ZNF680, ZNF273, CENPF, ZNF682, FANCA,
ZNF737, BHLHE40, CHEK2, GINS1, ZNF431, ZNF430, KIF11, CDC7, HELLS, LMNB1, KIF20B, TTK, ASPM, KIF15, ZNF141, DEPDC1B, ZNF138, ZNF429, ZNF90, ZNF708, PLK4, MCM10, TOP2A, MCM3, DTL,
BRCA2, CENPU, FAM111B, CENPE, ECT2, ZWINT, SERPINB8, PXDN, MYBL2, KIF14, PBK, BUB1, CCNA2, ZNF506, SKA1, NDC80, ZNF117, ZNF492, FGFR1, MRPL36, NUF2, HJURP, OIP5, CCNE2, MKI67,
MSH2, ANLN, POLR1B, NCAPG, WDHD1, BARD1, CDC25A, SKA3, ZNF850, CDCA7, BUB1B, KIF20A, DNA2, KNTC1, KNL1, MSH6, NUSAP1, CDC20, RFC4, SMIM29, BIRC5, CENPK, PIMREG, BRCA1, MCM4,
PCLAF, ZNF519, RAD51AP1, SLC25A15, CPAP, ZNF257, MELK, CDK1, MYB, RRM2, EXO1, KIF4A, ESPL1, ZNF367, RAD54L, MCM5, SGO2, MAD2L1, BLM, PRIM1, ABCB1, FBXO5, VRK1, DSCC1, PMAIP1,
KIF18A, PRNP, CDCA5, ZNF528, POLR1G, CHEK1, CDCA2, THBS1, PSRC1, TRAIP, BCL11A, CDC25C, HOOK2, CCNB2, DLEC1, ERCC6L, GNPDA1, UNG, ATAD2, ZNF678, ZNF788P, SMC4, E2F8, ZNF701, SPC25,
CKAP2, VCAN, CELSR1, ZNF83, GINS2, HMGB2, HMMR, GDF15, DDR2, AURKA, KIF23, RTKN2, ATAD5, CDC6, UBE2C, TXNIP, VSIG2, CENPQ, UBE2T, ARHGAP11A, POPDC1, SLC2A3, CDCA3, ARHGAP42, RFC3,
CCNB1, MCM6, TPX2, ZIK1, CEP55, CENPW, SACK1D, KIF2C, TACC3, FOXM1, SHCBP1, ORC6, CYP1B1, ZNF300, ZNF439, NCAPH, HOOK1, CDKN3, POLK, ZNF566, ZNF695, ZNF595, MCM7, CDT1, CENPA,
EZH2, FANCI, ASF1B, GMNN, MND1, CDCA8, NEIL3, TIMELESS, CKAP2L, STIL, ADD2, FOS, CIP2A, CPA4, TMPO, ZNF195, ZNF208, TOX, TYMS, PRC1, PLK1, TMSB15A, CENPH, CHAF1A, ZNF793,
LRRCC1, FZD9, ENC1, IFIT1, GPC4, AKAP12, TET1, SOX4, PSAT1, IFIT3, DEPDC1, XRCC2, ZNF302, ARL4C, NEK2, IFITM1, BCL6, DDIAS, ZNF320, SPAG5, CKS2, ZNF829, ZNF441, E2F2, ID1,
GINS4, ESCO2, NREP, ZNF267, ZNF573, DCLK1, NASP, MEST, PKN1, PRR11, TCF7L2, DNMT3B, SLC7A11, STMN1, HERC5, CCND1, CHD6, POLE2, ZNF345, PDE4B, MTHFD2, RNF125, ZNF256, ZNF567, RAD54B,
PROM1, MTFR2, UHRF1, EFNA2, RAD51, JUN, ADM, SGK1, LCOR, E2F5, KIFC1, ZNF14, ZNF551, RMI2, PTP4A3, CYP21A2, LBR, COLEC11, GALNT3, PHGDH, USP1, DBF4, IFIT2, IFI44L

Transcription factor: ZNF85 (zinc finger protein 85)
